Organism: Homo sapiens
Source: DSigDB
Evidence: kinase inhibitor profiling, Roche panel

Targets (1):
- ROCK1 (Rho associated coiled-coil containing protein kinase 1): Ki 1.99526 nM

Compound: Cyclohexanecarboxamide, 4-(1-aminoethyl)-N-4-pyridinyl-, trans-
